# GO0050806 positive regulation of synaptic transmission

Organism: Mus musculus
Source: miEAA, miRWalk GO mature

microRNAs (22):
- mmu-miR-362-5p
- mmu-miR-149-5p
- mmu-miR-136-5p
- mmu-let-7b-5p
- mmu-miR-758-3p
- mmu-miR-301b-3p
- mmu-miR-324-3p
- mmu-miR-425-5p
- mmu-miR-26a-5p
- mmu-miR-190a-5p
- mmu-miR-298-5p
- mmu-miR-297a-5p
- mmu-miR-7b-5p
- mmu-miR-223-3p
- mmu-miR-541-5p
- mmu-miR-122-5p
- mmu-miR-351-5p
- mmu-miR-9-5p
- mmu-miR-340-5p
- mmu-miR-125b-5p
- mmu-mir-483
- mmu-miR-30e-5p
